# tubular adenocarcinoma

Organism: Rattus norvegicus
Source: Alliance of Genome Resources disease annotations
Evidence codes: IEA electronic annotation

An adenocarcinoma that derives from epithelial cells originating in glandular tissue. The tumor has branched angular tubules embedded in a loose fibrous stroma.

Associated genes (1):
- Zfhx3 (zinc finger homeobox 3): marker via orthology, IEA based on ZFHX3 (Hsa)

Further genes annotated to more specific terms (2):
- Gli1 (GLI family zinc finger 1)
- Smo (smoothened, frizzled class receptor)

Identifier: DOID:4929
Synonyms: tubular adenocarcinomas; tubular carcinoma; tubular carcinomas
Parent terms: is a adenocarcinoma
Child terms with annotated genes: gastric tubular adenocarcinoma (2)
